Organism: Xenopus laevis
Source: Alliance of Genome Resources disease annotations
Evidence codes: IEA electronic annotation

Associated genes (2):
- cux2.L (cut like homeobox 2 L homeolog): implicated via orthology, IEA based on CUX2 (Hsa)
- cux2.S (cut like homeobox 2 S homeolog): implicated via orthology, IEA based on CUX2 (Hsa)

Disease: developmental and epileptic encephalopathy 67
A developmental and epileptic encephalopathy characterized by onset in the first months of lifes of seizures, global developmental delay with impaired motor and intellectual development, poor or absent speech, movement disorders, and stereotypic or autistic behavior that has material basis in heterozygous mutation in the CUX2 gene on chromosome 12q24.11-q24.12.
Identifier: DOID:0112203
Synonyms: CUX2-related condition; DEE67; early infantile epileptic encephalopathy 67; EIEE67
Parent terms: is a early infantile epileptic encephalopathy; is a autosomal dominant disease; is a developmental and epileptic encephalopathy
